Compound: prazosin
Species: Homo sapiens
Database: DSigDB
Evidence: ChEMBL activity

Targets (2):
- CYP3A4 (cytochrome P450 family 3 subfamily A member 4): Potency 12589.3 nM
- HSD17B10 (hydroxysteroid 17-beta dehydrogenase 10): Potency 12589.3 nM; Potency 15848.9 nM
